Organism: Drosophila melanogaster
Source: Gene Ontology annotations
Aspect: biological process
Evidence codes: IC inferred by curator; ISS sequence or structural similarity

Genes annotated directly (12):
- CG32267 (uncharacterized protein): involved in, IC PMID:36517509
- CG34200 (uncharacterized protein): involved in, IC PMID:36517509
- CG7639 (uncharacterized protein): involved in, IC
- CG8004 (uncharacterized protein): involved in, IC
- CG9393 (uncharacterized protein): involved in, IC
- mge (maggie): involved in, IC PMID:36517509
- Tim10 (Translocase of inner membrane 10): involved in, ISS
- Tim9a (Tim9a): involved in, ISS
- Tom20 (Translocase of outer membrane 20): involved in, IC PMID:36517509
- Tom40 (Translocase of outer membrane 40): involved in, IC PMID:36517509
- Tom7 (Translocase of outer membrane 7): involved in, IC PMID:36517509
- Tom70 (Translocase of outer membrane 70): involved in, IC PMID:36517509

GO term: beta barrel protein insertion into mitochondrial outer membrane
The import of beta barrel proteins from the cytosol and their insertion into the mitochondrial outer membrane.
Identifier: GO:7770063
Synonyms: TOM-SAM pathway
Parent terms: is a intracellular protein transport; is a protein insertion into mitochondrial outer membrane; is a protein localization to mitochondrion; is a protein localization to membrane; is a mitochondrial protein import pathway
